# neurotransmitter metabolic process

Organism: Homo sapiens
Source: miEAA, miRPathDB GO Biological process mature

microRNAs (8):
- hsa-miR-101-3p
- hsa-miR-125a-5p
- hsa-miR-135a-5p
- hsa-miR-143-3p
- hsa-miR-144-3p
- hsa-miR-146a-5p
- hsa-miR-335-5p
- hsa-miR-625-3p
